PMC5223597 F8
Homo sapiens, Enrichr library PFOCR Pathways 2023

Study: PMC5223597
Set type: genes read from a pathway figure of a published paper
Resource: https://pfocr.wikipathways.org/

Genes (9):
- SAG (S-antigen visual arrestin)
- TCTN1 (tectonic family member 1)
- SMO (smoothened, frizzled class receptor)
- TMEM231 (transmembrane protein 231)
- MKS1 (MKS transition zone complex subunit 1)
- B9D2 (B9 domain containing 2)
- GPR161 (G protein-coupled receptor 161)
- INPP5E (inositol polyphosphate-5-phosphatase E)
- B9D1 (B9 domain containing 1)
